# RAD23B

Organism: Homo sapiens
Source: Harmonizome dataset Pathway Commons Protein-Protein Interactions
Set type: interacting protein
Association: protein-protein associations from low-throughput or high-throughput protein-protein interaction data
Measurement: association by data aggregation

RAD23 homolog B (S. cerevisiae). The protein encoded by this gene is one of two human homologs of Saccharomyces cerevisiae Rad23, a protein involved in the nucleotide excision repair (NER). This protein was found to be a component of the protein complex that specifically complements the NER defect of xeroderma pigmentosum group C (XP-c) cell extracts in vitro. This protein was also shown to interact with, and elevate the nucleotide excision activity of 3-methyladenine-DNA glycosylase (MPG), which suggested a role in DNA damage recognition in base excision repair. This protein contains an N-terminal ubiquitin-like domain, which was reported to interact with 26S proteasome, and thus this protein may be involved in the ubiquitin mediated proteolytic pathway in cells. Alternative splicing results in multiple transcript variants encoding distinct isoforms. [provided by RefSeq, Sep 2011] (NCBI Entrez Gene Database, 5887)

Genes (410):
ABCC3, ABHD16A, ACER3, ACO2, ACSL1, ACSL3, ACSL4, ACTG1, ACTG2, ADRM1, ADSL, AFG3L2, AGPS, AGR2, AIFM1, AKAP8L, ALDH3A2, ALDOA, ANXA2, ANXA6, APMAP, APRT, ARAF, ARFGEF1, ARFGEF2,
ARL8B, ASS1, ATAD3A, ATAD3B, ATP1A1, ATP1B3, ATP2A2, ATP2B4, ATP5F1A, ATP5F1B, ATP5F1C, ATP5PB, ATP5PO, ATR, ATXN3, AUP1, B3GNT1, BCAP31, BRCA1, CAB39L, CAD, CALM1, CANX, CAPN5, CAPRIN1,
CBS, CCNC, CDK19, CERS1, CETN2, CETN3, CIP2A, CKAP4, CKB, CLCC1, CLIC1, CLPB, CLPTM1, CLPX, COMT, COPA, COPB1, COPB2, CSTF1, CTSB, CUTA, CYB5R3, CYP51A1, DBI, DCLRE1B,
DDB1, DDOST, DDX20, DDX47, DEAF1, DES, DHCR7, DHRS7, DHRS7B, DNAJA1, DNAJA2, DNAJB12, DPM1, DRAP1, DYNC1H1, DYNC1I2, DYNC1LI1, DYNC1LI2, EEF1A1, EEF1G, EEF2, EIF2A, EIF4A3, ELAVL1, ELOC,
ELP6, EMD, EPHX1, ERCC3, ESYT1, ESYT2, ETS1, EXOC3, FAF2, FANCD2, FAR1, FBXO32, FCGBP, FDFT1, FLNA, FLNB, FLNC, GABARAP, GCN1, GDPD1, GLUD1, GNPAT, GOLGA2, GPAT4, GSTP1,
GTF2H1, GTF2I, HACD3, HADHA, HAX1, HDAC6, HEATR1, HECTD1, HIF1A, HLA-C, HM13, HMGB1, HNF4A, HSD17B12, HSD17B3, HSPA1B, HSPA8, HSPD1, HUWE1, IGBP1, IGKC, IL20RA, INO80E, IPO7, IPO8,
KLHDC2, KPNA2, LCP1, LETM1, LGALS4, LMAN2, LMBR1, LPCAT1, LRPPRC, LRRC59, MAP2K6, MDN1, MED12, MED13, MED13L, MED14, MED15, MED16, MED17, MED20, MED23, MED24, MED25, MED26, MED27,
MED29, MED4, MED8, MED9, MLH1, MOGS, MON2, MPG, MSH6, MTDH, MTX1, MUC2, MYL6, NANS, NAP1L1, NCF4, NCLN, NDFIP2, NDRG1, NDUFS2, NDUFS3, NDUFS8, NFRKB, NGLY1, NIPSNAP1,
NLRX1, NOMO1, NONO, NOP58, NPLOC4, NRF1, NSDHL, NT5C3B, NUBP2, NUCB1, NUP205, NUP210, NUP93, OGG1, OSBPL8, OTUD1, PAAF1, PARP12, PARVA, PAX3, PDE12, PDLIM5, PELO, PGAM5, PGRMC1,
PGRMC2, PHGDH, PIKFYVE, PKM, PLIN3, PLK1, PLPP2, PMS2, POC5, POLR2A, POLR2B, POU5F1, PPIA, PPIL3, PPP6C, PPT1, PRDX5, PRKAR2A, PRKDC, PRKN, PSMA2, PSMA3, PSMA5, PSMA6, PSMA7,
PSMB1, PSMB2, PSMB3, PSMB5, PSMB6, PSMB7, PSMC1, PSMC2, PSMC3, PSMC4, PSMC5, PSMC6, PSMD1, PSMD10, PSMD11, PSMD12, PSMD13, PSMD14, PSMD2, PSMD3, PSMD4, PSMD6, PSMD7, PSMD8, PTGDS,
PTGES2, PTOV1, PTP4A2, PTPN1, PTPN2, PTPRH, PYCR2, RAB11A, RAB14, RAB2A, RAB4A, RAB5B, RAB5C, RAB6A, RAB7A, RAB8A, RAD23A, RAI14, RAPGEFL1, RBM8A, RDH11, RDH13, RFC3, RNF185, RPA1,
RPL14, RPL3, RPN1, RPS16, RPS2, RPS21, RPS5, RRBP1, RTN4, RUVBL1, SACM1L, SCAMP3, SCCPDH, SCFD1, SCO2, SEC22B, SEC61A1, SELENBP1, SEM1, SERPINF1, SLC25A23, SLC25A3, SLC25A5, SLC3A2, SLC7A5,
SMC1A, SMC3, SNRPF, SOX2, SPAG5, SPR, SPTAN1, SPTLC1, SPTLC2, SQSTM1, SRP68, SRP72, SRPRB, STAP2, STAT6, STT3A, STT3B, STUB1, SUCLA2, SUMO2, TACC3, TAGLN, TBC1D15, TBCD, TDG,
TFPT, TFRC, TIMM50, TM9SF4, TMED9, TMEM161A, TMSB4X, TMX1, TNPO1, TOMM70, TOR1AIP1, TPRG1L, TRAFD1, TRAP1, TRIM23, TRIM28, TRIP13, TTI1, TUBA1B, TUBA1C, TUBB4B, TUFM, TXN2, TXNL1, UBA1,
UBA2, UBA3, UBA52, UBA6, UBB, UBC, UBE2V2, UBE3A, UBE3C, UBQLN1, UBXN7, UCHL5, UFM1, UNC45A, USP14, USP5, VAC14, VAMP8, VAT1, VCP, VIM, VPS51, WRNIP1, XPC, XPNPEP1,
XPO1, XPO5, YME1L1, YWHAB, YWHAE, YWHAG, YWHAQ, YWHAZ, ZER1, ZFAND5

Link: http://www.ncbi.nlm.nih.gov/gene/5887
